Organism: Mus musculus
Source: Gene Ontology annotations
Aspect: cellular component
Evidence codes: IDA direct assay; IMP mutant phenotype

Genes annotated directly (4):
- Vps26b (VPS26 retromer complex component B): is active in, IDA (part of glutamatergic synapse; part of hippocampal formation) PMID:34965419; IMP (part of glutamatergic synapse; part of hippocampal formation) PMID:34965419
- Snx6 (sorting nexin 6): is active in, IDA (part of glutamatergic synapse; part of hippocampal formation) PMID:28134614
- Eea1: is active in, IDA (part of Schaffer collateral - CA1 synapse) PMID:17113235; IDA (part of hippocampal formation) PMID:34564930
- Snx27 (sorting nexin family member 27): is active in, IDA (part of glutamatergic synapse; part of hippocampal formation) PMID:24458027

Further genes annotated to more specific terms (1):
Gripap1

GO term: postsynaptic early endosome
An early endosome of the postsynapse. It acts as the major sorting station on the endocytic pathway, targeting neurotransmitter receptors for degregation or recycling.
Identifier: GO:0098842
Parent terms: is a early endosome; is a postsynaptic endosome
Child terms with annotated genes: postsynaptic early endosome membrane (1)
